Organism: Mus musculus
Source: Enrichr library MGI Mammalian Phenotype Level 4 2024
Set type: genes associated with a phenotype
Resource: http://www.informatics.jax.org/

Genes (24):
- Ift88 (intraflagellar transport 88)
- Col5a3 (collagen, type V, alpha 3)
- Sycn (syncollin)
- Cck (cholecystokinin)
- Homer2 (homer scaffolding protein 2)
- Cpa1 (carboxypeptidase A1, pancreatic)
- Ctrb1 (chymotrypsinogen B1)
- Glis3 (GLIS family zinc finger 3)
- Eif2ak3 (eukaryotic translation initiation factor 2 alpha kinase 3)
- Fut1 (fucosyltransferase 1)
- INS
- Clock (clock circadian regulator)
- Slc8a1 (solute carrier family 8 (sodium/calcium exchanger), member 1)
- Capn10 (calpain 10)
- Cftr (CF transmembrane conductance regulator)
- Ctrl (chymotrypsin-like)
- Slc26a6 (solute carrier family 26, member 6)
- Pcsk1 (proprotein convertase subtilisin/kexin type 1)
- Nkx2-2 (NK2 homeobox 2)
- Homer1 (homer scaffolding protein 1)
- Ubr1 (ubiquitin protein ligase E3 component n-recognin 1)
- REG1A
- Lepr (leptin receptor)
- Scg3 (secretogranin III)

Gene set: Abnormal Pancreas Physiology MP:0002693
